C19orf66
Homo sapiens, miEAA, NPInter mature

microRNAs (11):
hsa-miR-1224-3p, hsa-miR-129-5p, hsa-miR-143-3p, hsa-miR-214-3p, hsa-miR-4326, hsa-miR-4770, hsa-miR-505-3p, hsa-miR-6088, hsa-miR-665, hsa-miR-7-2-3p, hsa-miR-761
